Sneddon syndrome
Homo sapiens, GenCC gene-disease validity submissions

Identifier: MONDO:0008436

Genes (1):
- ADA2 (adenosine deaminase 2): moderate (autosomal recessive, Genomics England PanelApp); supportive (autosomal dominant, Orphanet) PMID:25075847 PMID:25551694
